Organism: Homo sapiens
Source: miEAA, miRWalk Pathways mature

microRNAs (76):
hsa-miR-16-5p, hsa-miR-519c-3p, hsa-miR-1301-3p, hsa-miR-935, hsa-miR-335-5p, hsa-miR-519d-3p, hsa-let-7e-5p, hsa-miR-124-3p, hsa-miR-193b-3p, hsa-miR-26b-5p, hsa-miR-125b-5p, hsa-miR-199b-5p, hsa-miR-205-5p, hsa-miR-18b-5p, hsa-miR-100-5p, hsa-miR-302c-3p, hsa-miR-192-5p, hsa-miR-149-3p, hsa-miR-324-3p, hsa-miR-146b-3p, hsa-miR-199a-3p, hsa-miR-143-3p, hsa-miR-30a-5p, hsa-miR-21-5p, hsa-miR-302b-3p,
hsa-miR-424-5p, hsa-miR-503-5p, hsa-miR-106b-3p, hsa-miR-423-5p, hsa-miR-30b-5p, hsa-miR-30c-5p, hsa-miR-34a-5p, hsa-miR-451a, hsa-miR-138-5p, hsa-miR-766-3p, hsa-miR-181b-5p, hsa-miR-744-3p, hsa-miR-30c-2-3p, hsa-miR-155-5p, hsa-miR-33a-5p, hsa-miR-140-5p, hsa-miR-92b-3p, hsa-miR-338-3p, hsa-miR-28-5p, hsa-miR-15b-5p, hsa-miR-148b-3p, hsa-miR-20a-5p, hsa-miR-324-5p, hsa-miR-126-3p, hsa-miR-302d-3p,
hsa-miR-107, hsa-miR-18a-5p, hsa-miR-204-5p, hsa-miR-23b-3p, hsa-miR-17-5p, hsa-miR-26a-5p, hsa-miR-103a-3p, hsa-miR-19b-1-5p, hsa-miR-185-5p, hsa-miR-186-5p, hsa-miR-320a-3p, hsa-miR-221-3p, hsa-miR-222-3p, hsa-miR-200c-3p, hsa-miR-30d-5p, hsa-miR-92a-3p, hsa-miR-1-3p, hsa-let-7b-5p, hsa-miR-302a-3p, hsa-miR-20b-5p, hsa-miR-877-3p, hsa-miR-1914-3p, hsa-miR-769-5p, hsa-miR-200b-3p, hsa-miR-215-5p,
hsa-miR-32-5p

microRNA set: WP1539 Angiogenesis
